Organism: Macaca mulatta
Source: Gene Ontology annotations
Aspect: biological process
Further genes annotated only to more specific terms: 465
Evidence codes: IEA electronic annotation

Genes annotated directly: involved in, IEA (5):
GSK3B, KRIT1, MECP2, PTEN, SIRT2

GO term: negative regulation of developmental process
Any process that stops, prevents or reduces the rate or extent of development, the biological process whose specific outcome is the progression of an organism over time from an initial condition (e.g. a zygote, or a young adult) to a later condition (e.g. a multicellular animal or an aged adult).
Identifier: GO:0051093
Synonyms: down regulation of developmental process; down-regulation of developmental process; downregulation of developmental process
Parent terms: is a negative regulation of biological process; is a regulation of developmental process
Regulates: negatively regulates developmental process
Child terms with annotated genes: negative regulation of germinal center formation (2); negative regulation of Wnt signaling pathway involved in heart development (1); negative regulation of mitochondrial fusion (6); negative regulation of cell differentiation (335); negative regulation of epidermis development (6); negative regulation of isotype switching (1); negative regulation of embryonic development (1); negative regulation of muscle organ development (5); negative regulation of developmental growth (25); negative regulation of hair follicle development (2); negative regulation of nervous system development (47); negative regulation of blood vessel remodeling (2); negative regulation of epithelial cell proliferation involved in prostate gland development (1); negative regulation of dendritic spine development (4); negative regulation of cartilage development (14); negative regulation of biomineral tissue development (17); negative regulation of neuron projection regeneration (8); negative regulation of mesenchymal cell proliferation involved in ureter development (1); negative regulation of kidney development (4); negative regulation of mitochondrial fission (1); negative regulation of pre-B cell receptor expression (1); negative regulation of bone trabecula formation (1); negative regulation of cardiac chamber formation (1); negative regulation of vasculature development (79); negative regulation of lymphangiogenesis (1); negative regulation of muscle tissue development (4); negative regulation of stem cell population maintenance (3); negative regulation of bone development (2); negative regulation of adipose tissue development (4); negative regulation of morphogenesis of an epithelium (6); negative regulation of gonad development (3); negative regulation of metanephric S-shaped body morphogenesis (1); negative regulation of metanephric comma-shaped body morphogenesis (1); negative regulation of dendrite development (3); negative regulation of synapse maturation (2); negative regulation of ovarian follicle development (2); negative regulation of mesoderm development (1); negative regulation of lamellipodium morphogenesis (1); negative regulation of mesenchymal cell proliferation involved in lung development (1)
